Gene list: claustrum, left
Species: Homo sapiens
Database: Harmonizome dataset Allen Brain Atlas Adult Human Brain Tissue Gene Expression Profiles
Set type: tissue
Association: gene-tissue associations by differential expression of gene across tissues
Measurement: gene expression by microarray

High expression (689):
ZNF280C, LOC729680, LOC389332, RGS12, NPHS1, NTNG2, STK32B, CDH12, TBC1D13, RAB12, PLA2G4A, LYZL4, NR4A2, GNB4, SOST, TPMT, MALL, GPD2, C19orf12, UBR7, CD52, TEX2, SORBS2, GNAO1, WIPI2,
IL7R, CCN4, SYNPR, STT3B, PTGS2, CES5A, GRIP1, LXN, HHIPL2, LOC730101, BMAL2, WNT2B, NUMB, STARD13, ISLR, COG1, SOX5, ENOX1, MAN2B2, SFMBT2, TLCD2, GPR160, MED15, GALNT2, HMGCR,
ZNF697, UCMA, LETR1, DCSTAMP, TNNT1, HBQ1, CPNE5, HCG18, CHMP3, OLFML2B, LAIR2, NR2F1, CDKL2, TTYH3, SLC17A8, SLITRK1, CAB39L, RASGRP1, MEF2A, EXOSC9, SORCS3, EEIG2, THEMIS, STXBP5, GAS2L3,
OPN4, FOXK2, ARAP2, KRT17, SQLE, CLASP2, GNG2, LOC100131826, GNPTAB, JMY, NAV3, TMEM244, ADAMTS19, AMZ1, ZFP69, TSPAN13, KDM1B, ANXA1, LRRTM2, ERC2, CPNE4, ZNF804A, RTN4RL2, SACS, PRSS2,
GALNT14, OPRK1, NPY1R, PCSK2, TRAM2, NAF1, GPATCH2, TRIM69, CCNY, TNNI3, EFNB1, USP33, ITGA11, ARID5A, ARHGAP25, OTUD3, PPFIA2, SOCS2, BHMT, COMMD2, TRAPPC10, ATP9A, OSR1, MEI1, KLF8,
GDI1, MMP16, SWAP70, RIMS2, JUND, ATF6, KIDINS220, ZNF436, QTMAN, SAMD3, DYNLL1, NPAS2, KIRREL2, TBR1, SPOCK1, BSN, CAPN13, GNG4, SLC39A3, ADRA1B, TRPC1, ERCC6, SETDB2, HABP2, JAKMIP2,
PPP2R5D, PRSS35, CHST1, TRHDE, VEZT, CCDC171, FERRY3, PDZRN4, PHACTR3, AK5, RYBP, PHTF2, CADPS, TMEM181, ALDH8A1, PTPRK, CCDC112, BCAP29, RBPMS2, BMERB1, UBQLN2, YPEL2, LIPH, MTMR12, STARD4,
WDR5, TPPP, PPP4R2, GPR63, LARP1B, APP, SNX30, PIK3C3, TENM3, TSLIG3A, RAB33A, PHYHIPL, LTBP1, PPP1R12B, LUC7L, SNRNP27, NMT2, FSTL4, MBNL1, SLC30A4, MBOAT2, MASTL, ELMO1, PATL2, THY1,
ANKMY2, TRPC5, B3GAT2, TMEM150C, L3MBTL1, SREBF2, ARID4A, RASA2, SNAP29, DRD5, YY1P2, SMAP1, JAK2, MED27, STK32C, PASK, TEX47, PTPRU, KIFBP, CRTAC1, RNF11, SLC20A1, HMGCS1, ARFGEF2, OPTN,
NDC1, NOL4L, LMOD3, CTTNBP2NL, ISLR2, OTUD1, CCDC102B, FGF10, PPP1R1A, RBM15B, TMEM169, PIP5K1A, MCTP2, MSL1, CELSR2, ATG16L1, EXD2, PTBP3, PCDHB9, CARM1, FKBP1A, PAK1IP1, SNTB1, TCEAL8, VPS13D,
EPB41L4A, RNF10, TBC1D24, MOXD1, PXYLP1, R3HDM4, RABGAP1, RAB40B, PALM2AKAP2, SEPTIN11, CBLN2, RANBP2, NOLC1, SYNJ1, GASK1B, FLRT1, ZNF71, JAKMIP1, SKAP2, ANKRD27, PRKCI, FBXL2, FAP, EXOC6, AP2B1,
ERC2-IT1, KCNQ3, WDR47, PPARD, MAMDC2, NPTX1, TMEM200A, RASA1, PPP3CB, UTP25, TNNT3, KCNMB2, ADCY7, WDHD1, MGAT5, CEP164, C2CD4C, TENM4, FBH1, ZNF684, STUM, ARPP19, PP12613, AGPAT1, SPTBN1,
AP3S1, LRRC39, ADAMTS9, USP11, RGPD4, YWHAH, CCNH, ATP6V1H, AKAP10, ARL17B, PCDHA3, CHERP, MAPK8IP1, FAM151B, RAD51D, UNC13B, YWHAB, CD63, MAP4K3, TTLL7, TAMALIN, TBCD, SLC25A22, NWD2, GSG1L,
PCDH17, NUDT3, RARRES1, LRRC24, CPLX2, EDEM1, VPS50, CDK16, MTHFR, USP43, TLCD4, STAU1, SCHIP1, PPFIBP1, RASA3, PHAF1, SMARCD1, TRAF5, RAB3GAP1, CNTN4, ACTR3B, RETREG1, SMARCA4, TRAF6, STK40,
C1orf52, KPNA1, PEDS1-UBE2V1, PRELID2, CEP162, SMCO2, FUOM, ASIC2, SH3GL3, LETM1, TTC3, ST8SIA3, SYN1, CFD, PPP2R5C, STK38L, BLTP1, RAD54L, SAFB, ATP8B1, CCAR2, ITGA7, B3GALT6, HHIPL1, MRPS27,
PDE7A, LAYN, SLC25A14, NR2F2, GPR180, MOCS3, KCTD16, MAGI3, PML, ZFP69B, CEP57L1, LCOR, AP1G1, SLIT1, CPSF7, RHOBTB1, ACTB, SLC4A11, IFT80, EIF4G3, NEDD4L, VRK1, ARGLU1, FDFT1, EXOSC6,
LGI1, HDGFL2, SNAP25, LTV1, PRSS3P2, CEP290, NCAM1-AS1, PCDHB14, GRAMD4, WDR86, TTL, YLPM1, DUSP14, WNT2, CLPS, BDNF, SIDT1, MAZ, SHB, GNG7, RBBP5, FGFR1OP2, SPANXB1, ZNF449, LINC00622,
LINC01521, TESC, TPP2, ASNS, DSE, TINCR, FAM174B, NPTN, CTAGE11P, ANKRD17, KRT14, VWA3A, NPY5R, PRR14L, LNPEP, TECPR2, RUBCN, HDLBP, EIF1AX, COG5, SEPTIN3, COL16A1, MAP2K1, LSAMP, NORAD,
TASP1, FLJ32790, CACNA1E, CCSAP, ZNF511, TRPC4, GLT8D2, RIF1, LINC01547, NSUN6, CDC27, SLC43A1, ERAP1, TAOK1, GABRA3, NCOA7, HIVEP3, ARPC2, LOC441455, SGTA, CELF4, DACH2, FLOT2, FAM120A, CUX1,
PTPRS, CINP, GABRA5, MED12L, EPS15, RFC5, DDI2, PABPC1L, FRAS1, GCNA, IGF2BP3, MAPK9, SYT1, EEA1, ARHGAP44, DUSP23, GAB2, NLN, AZIN1, TCF25, FAF1, LINC00471, BCOR, TMSB10, NOP14-AS1,
TPD52, B2M, RRP7A, LOC200726, SIN3B, ZFAND5, FJX1, SLC38A8, POMZP3, MPP7, HHAT, TANC2, ULK2, MAGI1, GARIN1B, AGAP2, KATNAL1, APLF, SLA, ACTR3BP2, KNTC1, PPP6C, BCL2L11, GALK2, ARPC5,
ZNF84, PSORS1C1, DHRS3, RAB40AL, SYT7, DLG2, CHMP1A, MINK1, TNPO2, YBX2, JPH1, TBC1D7, DENND10, SATB2, PAOX, GPATCH2L, DZIP3, TMA16, CACNB1, ZMYND11, UBAP2L, TSPYL1, TLNRD1, RPRD2, ZNF135,
CHST11, FBLN5, TADA1, ARL8B, OC90, HMGXB3, CTAGE6, PANX1, FAM76A, CANX, ZMYM3, LMO3, ST3GAL5, CYB5B, CKS1BP6, LOC145837, CPT1C, THTPA, PSPC1, TCP11L1, GTF2H5, MRPL49, LOC100128979, HBM, ZNF594,
MSMO1, ARMCX1, FASTK, CNOT4, NSUN2, MTA3, MBD2, DEPDC4, BCL11B, ATP6V1E1, GTF2E1, PIK3CB, SRSF9, EPS8L1, LOC652276, CDC40, AKAP13, REXO1, AKAP1, THSD7B, SLC30A5, GUF1, KCNIP4, PPP2CA, SOS1,
XPO7, BEX3, NIN, CHRNB3, DBR1, KREMEN2, CRMP1, VPS36, MAN1A2, ELAVL1, OLA1, MAP2K4, PIP4K2B, EPHB2, REP15, GPALPP1, HSD17B7P2, ACAT2, SERPINE2, TRAPPC6B, ARHGDIA, SEZ6L, TRAK1, B4GALNT3, UPF2,
HNRNPH2, FAM171B, GNA14, ING5, ATP5F1E, ZNF846, ZNF311, GNAZ, CDC42BPB, KDM2A, CA13, EGR2, KANSL3, RELB, ZNF607, SERAC1, BRD4, MKI67, CCK, TOMM20, HTR1A, SPG11, MTARC2, PTPN11, BDP1,
ARMC2, UBE2E2, HEATR5B, PCDHB13, NGRN, PCDHB4, FBXO46, RLIG1, LOC100133211, ZNF682, GDPD5, SNAI3-AS1, IFI6, C8orf44, CLN8, OSBPL8, GUCY1A2, WASF1, CLIP3, GON7, CCNI2, BAIAP2, FIP1L1, HNRNPL, AP1S3,
IPO11, PVT1, GNB1, HSPH1, MTX3, SUB1, BCL2L13, KLK7, ODF2L, FAM157A, RASSF3, CDH1, DLG1, EXO1

Low expression (640):
RAMP1 KCTD12 ZBED1 PNRC1 ZBTB33 DECR1 FAH KRT10 ELOF1 TRPM3 TRAPPC12 SMIM20 ODC1 PCCA MSRB2 C11orf96 RBKS CDS1 DCXR ZEB1 PAM EEF1AKMT1 DIS3L RND2 MRPS28
DPP6 CAMK2N2 LRCH1 TMEM50B MAGED2 MCC UST UNC119B FAM89A OGFOD2 ANKRD35 ECI2 CD320 KRT10-AS1 CLIC1 ISCA2 FHOD1 RBP1 MSRB1 ECRG4 VOPP1 SELENOM SLC25A15 SLC25A17 MCRIP2
ARHGEF10L CCDC91 FNDC5 RCN1 TCTN3 NUDT7 UBTD2 MSI2 MIMS2 TBC1D20 WDFY3-AS2 UNC119 SAMM50 MYT1 NRL LOC643630 LINC01205 ALDOC PARK7 GPX4 ARMCX6 YIPF6 GPR108 FAAP20 FABP5
EBPL PPP1R14B PCK2 LMO1 SELENOK LOC100131294 TMEM132E AIFM3 SLC29A1 CTIF PAG1 C14orf132 ADISSP FABP5P3 EPHA6 RORA AKR1B1 NOL7 TMEM147 GPR158 SAP18 SCRN2 MRPL22 RYR1 PRCP
MYL7 ECE2 TPRA1 NINJ1 CFAP184 ANXA2 DHRS13 KLF12 EFR3B C1R AKR7A2 MRPL40 SLC29A4 C3orf70 NPR1 PLA2G5 MPV17 PHLDA1 UTS2R ASMTL ARG2 ACAP1 PGM2 NDUFV2 GATD3
PGM1 CACNA1A KLHDC9 LPL GABARAPL2 C8orf33 DPP7 NLGN1 PSME1 TRAPPC2B RGS7 TFB1M NEBL AKR7L CDC26 TNS3 FAM135B FDX1 TGFBI RADIL COL7A1 EEF1G SDHAF2 SEC13 SLC9A7
ENO1 HADHA MYG1 BCAR3 SELENOF DYNLRB2 FCHSD1 KCNH2 LOC728485 CHST7 SCLY TIFA DHRSX RPA3 CDK2AP1 HSD17B8 AKR7A3 ARSG GALNT13 LOC729973 PPA2 GALT CCDC28B LAMTOR5 LYPLA1
TRNP1 SKIC8 KCTD8 METRN PRDX2 INHBA C1orf54 METTL24 CEP20 SGPP2 MSRB3 TRO ENHO PREB FH RPL22L1 RSRC1 RAD54B GPR161 EMC7 SMARCC2 THEM6 USP27X-DT LMO2 SLC37A1
FFAR4 PRKX RGS6 SNAPIN RASGRP2 UBE2L6 RHBDL3 PCTP PRDX1 IDH3G DNPEP FUNDC2 ATP5PO SEC11C SPART VAV3 PHB1 LAMB2 CFH BGLAP TIAM1 ZNF576 SHARPIN REPIN1 ATPAF2
CASP3 AK1 CXXC4 RUBCNL CACNA2D2 H3-3A PRKY PEMT CHCHD4 SLC29A4P1 ABCF3 SLC24A3 RACK1 MGC72080 CDH7 SNRK B3GAT3 CDHR2 SLC22A13 FBXO22 BHLHE22 SNHG11 GTF2A2 HEXIM1 LINC01003
CD81 CDK2AP2 SLC5A6 CTBS FAM216A SNX33 MOSPD3 DTNBP1 DENND5B STX18 TUFM ANTXR1 PARVB SP5 CAPN5 EDARADD NDUFA12 NAE1 KRTAP10-1 CCNO POLR2J4 PGD PLCD1 LGALS7B RPL10
TCF15 PARL MAPK4 BRAT1 LAMC1 SPSB2 RPS5 ABCG4 LCAT NDUFS8 PSD2 POLR1H TPCN1 MRPL36 TRMT61A MOB3C CXCL5 TRIB2 FBXW4P1 EMCN PIGY MRPL34 LOC440311 DXO SLC39A8
CRACD KCNJ16 DOLK MRPL23 MRPL39 GPX3 MRPL58 COPE CAMTA1 H3C15 TXN2 MRPS6 UPP1 RBCK1 RBM23 RPS19BP1 STARD10 STOM MSANTD4 CLEC3B TBKBP1 UQCRHP2 DCPS SLC25A4 HDHD2
SCAMP3 FBXW4 CYB561A3 MMADHC ING1 B3GALNT2 GAN RHBDL1 TRIP6 RELL2 JKAMP ST6GALNAC4 SMIM3 GYG2 TRMT9B MAP2K2 FAAH2 CTHRC1 LYPLA2P1 GRINA HMBOX1 GRK5 ACTA2 ARL3 PELO
PSMB8 SCX MFF PACSIN2 SLC38A5 GDPD1 SIRT3 ZNF205 RPL10L SULT1A1 SPHKAP CCNDBP1 AFAP1L1 SPECC1L EFEMP2 POMGNT2 SUCLG1 ACAA1 CSK SDHD RPP25L LEFTY2 HM13 TMT1A MLYCD
GCK SHD UBE2F ECI1 COL4A2 PFKM HBB NEURL2 PSMB5 DANCR IGDCC3 CYC1 SPPL2B TSPAN33 HYI MRPL27 CDIP1 PIGH GALNT7 AGBL5 SLC36A4 RAB13 NTPCR GSTT1 AIP
DGLUCY HYAL2 AUH ALDH9A1 RARS2 RPL30 TMEM216 ARL5A GADD45G BET1L ETFA TMEM192 RCCD1 EMC6 DRD4 CAMK2G DENND2B ZFAS1 MAPKAPK3 PIP4P2 MGP CLU SF3B5 TMED3 THSD7A
GALNT16 NR1H3 PLCXD3 STK26 RGL2 NECTIN2 PPP1R35 MRPL57 CD302 ANXA2P3 HILPDA MZF1 FAIM2 ADPGK GPAT3 CLDN5 C3orf18 EMC4 PIN1P1 CRAT LOC124685 LSM10 TXNDC15 DENND1B NDUFC1
MRPL13 CARD9 TCEAL6 NDUFA7 BAG1 RPL3 BTF3P11 ATP5F1B TMEM134 UQCRHL PWARSN FGF8 TTC22 HSBP1L1 RPS3A USP3 NCK2 ADAMTS5 KBTBD4 DIPK1B STAB1 PC SNRPG GPLD1 KBTBD2
METTL25B PRPSAP1 TRAP1 CIAO2A ATP6V1G1 TSPAN4 LIN52 DCTD YKT6 SERGEF SLC16A2 HMGN2P46 ELP6 ANKRD34C ANKHD1-EIF4EBP3 BOLA3 COL6A1 ICAM3 NRIP3 MORF4L1 NYAP2 ST8SIA1 TSC22D4 MKLN1 CTNNB1
PRMT1 SPACA6 GAS6 ACOT9 ERICH1 ACOX2 LEPROT RPLP0P2 CLNS1A LYRM1 MLLT1 PDLIM3 FPGS UQCRH USP6NL LOC729317 TSHZ1 BRINP3 ALDH1A3 KAZN MVB12A REEP6 DUX4L15 HINT2 PIP5K1B
AASDH SPTB SALL2 FGF9 MIR9-1HG ALG14 MRPL18 DCPH1 TMLHE TNFRSF4 SLC4A9 OSBPL2 RCC1L PYGM CMC1 PTPN20 ZNG1E MTHFS RPF2 RPS27L GPR137 CDO1 PROCA1 STIP1 OGDHL
TBC1D16 LPAR5 COX4I1 GKAP1 MRPL54 KCTD9P6 WSCD1 DNAJC27 EPRS1 SLC4A4 PLSCR1 CHCHD10 NUDT16L1 BMP3 RNF115 RTN4 EEF2K FZD1 TMEM94 CCDC12 LTC4S MTSS2 RBM42 PIGF UQCRC1
TPM2 INAFM1 FBXW11 KRT24 CALB2 COQ10A SLC17A5 CHD4 ABTB3 TTC36 ARMCX3 MRPS24 LRRC75B CHCHD2 COMMD4 GLI1 LOC729859 FAM50B THAP3 PHF23 TMEM129 ATP5MC2 ZNF550 SLC25A20 EIPR1
HTATSF1 GEMIN4 BMP4 GAREM1 GPCPD1 MTFP1 DNAJC3-DT DHRS7 GALR3 SLC27A3 RNF168 EIF3IP1 TENT5B NDUFS3 ABHD10 EIF3K RPS13 PTH1R NTHL1 CALB1 TNFSF9 AS3MT HACL2 ATP8A2 DAB1
SDHB PDE6D SPMIP5 ADCY4 CFC1 SMAD9 MORF4 CZIB KHK MAP3K20 GPX1P1 C1QTNF2 TAFA5 MYL3 PGAP6
